GO term: 2-oxoglutarate metabolic process
Species: Homo sapiens
Database: Gene Ontology annotations
Description: The chemical reactions and pathways involving oxoglutarate, the dianion of 2-oxoglutaric acid. It is a key constituent of the TCA cycle and a key intermediate in amino-acid metabolism.
Identifier: GO:0006103
Synonyms: 2-ketoglutarate metabolic process; 2-ketoglutarate metabolism; 2-oxoglutarate metabolism; alpha-ketoglutarate metabolic process; alpha-ketoglutarate metabolism; alpha-oxoglutarate metabolic process
Parent terms: is a dicarboxylic acid metabolic process
Child terms with annotated genes: 2-oxoglutarate decarboxylation to succinyl-CoA (3)
Aspect: biological process
Evidence codes: IBA biological aspect of ancestor; IDA direct assay; IEA electronic annotation; ISO sequence orthology; ISS sequence or structural similarity; NAS non-traceable author statement; TAS traceable author statement

Genes annotated directly (11):
- KGD4 (alpha-ketoglutarate dehydrogenase subunit 4): involved in, NAS PMID:36854377; IEA; ISO; ISS; 1 more
- L2HGDH (L-2-hydroxyglutarate dehydrogenase): involved in, IDA (occurs in mitochondrion) PMID:16005139; TAS
- DLD (dihydrolipoamide dehydrogenase): involved in, NAS PMID:36854377; IBA
- IDH1 (isocitrate dehydrogenase (NADP(+)) 1): involved in, IDA PMID:19935646; IEA
- TAT (tyrosine aminotransferase): involved in, IDA PMID:7999802; IEA
- DLST (dihydrolipoamide S-succinyltransferase): involved in, NAS PMID:36854377; ISS
- D2HGDH (D-2-hydroxyglutarate dehydrogenase): involved in, TAS
- OGDH (oxoglutarate dehydrogenase): involved in, IDA PMID:24495017; IDA PMID:29211711; NAS PMID:36854377; IEA
- GPT2 (glutamic--pyruvic transaminase 2): involved in, IDA PMID:11863375
- PHYH (phytanoyl-CoA 2-hydroxylase): involved in, IDA PMID:16186124
- ADHFE1 (alcohol dehydrogenase iron containing 1): involved in, TAS

Genes annotated directly: involved in, ISS (4):
- GOT1 (glutamic-oxaloacetic transaminase 1)
- GOT2 (glutamic-oxaloacetic transaminase 2)
- IDH2 (isocitrate dehydrogenase (NADP(+)) 2)
- OGDHL (oxoglutarate dehydrogenase L)

Complexes and other annotated entities (1):
- Mitochondrial 2-oxoglutarate dehydrogenase complex: involved in, NAS PMID:36854377
